polyamine transmembrane transporter activity
Candida tropicalis MYA-3404, Gene Ontology annotations

Enables the transfer of polyamines, organic compounds containing two or more amino groups, from one side of a membrane to the other.

Identifier: GO:0015203
Parent terms: is a transmembrane transporter activity
Child terms with annotated genes: spermidine transmembrane transporter activity (2)
Aspect: molecular function
Evidence codes: IEA electronic annotation

Genes annotated directly (2):
- GPT1 (Gpt1p): enables, IEA
- TPO4 (Tpo4p): enables, IEA

Further genes annotated to more specific terms (2):
DUR3 CTRG_05438
